Regulator: Myod1 (myogenic differentiation 1)
Organism: Mus musculus
Source: RegNetwork

Targets (401):
2310001K24Rik, 2810459M11Rik, 4930539J05Rik, 4933427E11Rik, 5830418P13Rik, 9530082P21Rik, A330070K13Rik, Adam12, Adamtsl3, Adora1, Ago1, Akain1, Akap11, Alkbh7, Ankrd34a, Antkmt, Ap3m1, Apeh, Apobec4, Arid3a, Arid5a, Ark2n, Arl4a, Arl8b, Ascl3,
Atoh8, Atp1b2, AU023871, B4galt7, Babam2, Barx2, BC061194, Bcl2, Bhlhe41, Bmf, Bmp3, Brd8, Caly, Caskin2, Cbfa2t3, Ccbe1, Ccdc9b, Ccnjl, Ccnl1, Ccnl2, Cd34, Cdk1, Cdk2, Cdkn1a, Cdkn1c,
Cep41, Cfap276, Cgn, Chd3, Chd7, Chrm3, Chrnb1, Cimap1b, Cimip3, Ckm, Cnnm2, Cntnap1, Col16a1, Col9a2, Creb1, Crebbp, Crtc2, Cry1, Csnk1g2, Csrp3, Ctnnd2, Ctr9, Cyld, Cyp26a1, Dcaf12l1,
Dele1, Dennd11, Dgkd, Dll1, Dlx2, Dmd, Dmrt3, Dmrta1, Dock2, Dock3, Dpp10, Dpysl5, Dscam, Dstn, Dyrk3, Efnb1, Ehbp1l1, Eif4enif1, Elmo1, Elmo3, Ep300, Epha2, Epha4, Erp44, Esrp2,
Esyt2, Exoc3l, Eya3, Ezh2, Fam229a, Fam53c, Fbxo32, Fes, Fgfr4, Fndc5, Foxa2, Foxc2, Foxo1, Foxp4, Frmpd1, Frzb, Fscn2, Fstl1, Fstl4, Fxyd2, Fxyd6, Gabra5, Gata2, Gipc2, Gm11762,
Gm15401, Gm15408, Gm19461, Gm9895, Gpc2, Gpm6b, Gpr37, Gramd1b, Grid2, Grin1os, Grm5, Hapstr1, Hcfc1r1, Hdac1, Hectd3, Hic1, Hint2, Hmgn2, Hoxb7, Hrk, Id1, Id2, Id3, Idh3b, Igf2,
Impdh2, Inhba, Ipo9, Irf1, Itga3, Itga6, Jade1, Kat2b, Kat6b, Kcnc3, Kctd11, Kdm1a, Kif26a, Kif9, Lama5, Lck, Lemd3, Lnx2, Lrrc26, Lrrc8c, Lzts2, Magi1, Map3k14, Mapk11, Mapk12,
Mapk14, Marveld1, Mast3, Mdga1, Med22, Mef2c, Mfng, Mga, Mien1, Mink1, Mir124a-2, Mir133c, Mir138-1, Mir145b, Mir1905, Mir1907, Mir1954, Mir30c-1, Mir30e, Mir5120, Mir5126, Mir599, Mir6239, Mir6342, Mir6372,
Mir6390, Mir6391, Mir6400, Mir6404, Mir6410, Mir6412, Mir6538, Mir875, Mmp23, mmu-miR-124-3p, mmu-miR-124-5p, mmu-miR-129-2-3p, mmu-miR-129-5p, mmu-miR-138-1-3p, mmu-miR-138-5p, mmu-miR-147-3p, mmu-miR-147-5p, mmu-miR-181a-2-3p, mmu-miR-181a-5p, mmu-miR-181b-2-3p, mmu-miR-181b-5p, mmu-miR-1843a-3p, mmu-miR-1843a-5p, mmu-miR-3066-3p, mmu-miR-3066-5p,
mmu-miR-30c-1-3p, mmu-miR-30c-5p, mmu-miR-30e-3p, mmu-miR-30e-5p, mmu-miR-3113-3p, mmu-miR-3113-5p, mmu-miR-326-3p, mmu-miR-326-5p, mmu-miR-344d-3-5p, mmu-miR-344d-3p, mmu-miR-345-3p, mmu-miR-345-5p, mmu-miR-374b-3p, mmu-miR-374b-5p, mmu-miR-421-3p, mmu-miR-421-5p, mmu-miR-455-3p, mmu-miR-455-5p, mmu-miR-875-3p, mmu-miR-875-5p, mmu-miR-876-3p, mmu-miR-876-5p, Morc4, Mri1, Mrps24,
Msc, Mstn, Msx1, Mtor, Mtx1, Mybbp1a, Myf5, Myf6, Mylk, Mylpf, Myocd, Myod1, Myog, Myrf, Myrip, Naa15, Nanos1, Nbeal2, Ncdn, Ncoa1, Ncoa2, Ncoa3, Ndn, Ndufaf3, Nfe2l2,
Ngb, Ngfr, Nherf1, Nherf2, Nipal3, Nkain4, Npas1, Npas4, Nppc, Nptx1, Nr0b1, Nras, Nsg2, Nupr1, Nxph4, Ola1, Or2b11, Pacsin3, Pax1, Pax3, Pcdh1, Pdgfa, Pdzd7, Pgpep1, Phb2,
Pim2, Pkm, Pla2g4b, Plec, Plxnc1, Pmepa1, Ppp4r3b, Prkcz, Prmt5, Prom1, Prpf18, Prrt1, Psen1, Psip1, Ptger1, Ptk7, R3hdm4, R74862, Rab11fip2, Rab26, Rangap1, Rbm3os, Rbpj, Rgs11, Rnf115,
Robo2, Rtp1, Runx2, Sapcd1, Scfd2, Scrn2, Sdc3, Sema3d, Senp3, Septin8, Setd1a, Setd3, Sfrp4, Shh, Six3os1, Six5, Slc22a23, Slc35e1, Slc37a2, Smad1, Smad2, Smad3, Smarca4, Sobp, Sorcs2,
Sost, Sox2ot, Sox6, Sox9, Spag8, Spata9, Sphk1, Srf, Ssh2, Stag3, Steap1, Ston2, Stt3a, Syt4, Syvn1, Tbc1d10c, Tbc1d23, Tcf12, Tcf3, Tcf7l2, Tent5c, Tgfbr1, Thrsp, Timm13, Tmem170b,
Tmem178, Tmem198, Tmem250, Tmem38a, Tnfrsf11a, Tnfrsf21, Tnni2, Tpd52, Tpd52l1, Trim27, Trim46, Trp53i13, Tsc22d3, Ttc9c, Txndc12, Tymp, Ubc, Vkorc1l1, Vwa8, Wfikkn2, Wnk2, Wnt7a, Zc3h12c, Zdhhc15, Zfhx3,
Zfp36l2
